Organism: Homo sapiens
Source: Probes & Drugs

Targets (6):
- KCNA5 (potassium voltage-gated channel subfamily A member 5): biochemical pActivity 5.82
- SCN5A (sodium voltage-gated channel alpha subunit 5): biochemical pActivity 5.92; cellular pActivity 5.92
- KCNH2 (potassium voltage-gated channel subfamily H member 2): biochemical pActivity 5.34; cellular pActivity 5.22
- SCN2A (sodium voltage-gated channel alpha subunit 2): biochemical pActivity 5.09; cellular pActivity 5.09
- KCNQ2 (potassium voltage-gated channel subfamily Q member 2): biochemical pActivity 5.8
- SCN9A (sodium voltage-gated channel alpha subunit 9): biochemical pActivity 6.8; cellular pActivity 6.8

Compound: PD189721
